campomelic dysplasia
Homo sapiens, Alliance of Genome Resources disease annotations

An osteochondrodysplasia that has material basis in heterozygous mutation in the SOX9 gene on chromosome 17q24 and that is characterized by congenital shortness and bowing of long tubular bones, especially in the lower extremities, as well as by hypoplastic scapulae, narrow iliac wings, and nonmineralized thoracic pedicles.

Identifier: DOID:0050463
Synonyms: campomelic dwarfism; campomelic dysplasias; campomelic syndrome; campomelic syndromes; camptomelic dysplasia; CMD1
Parent terms: is a autosomal dominant disease; is a osteochondrodysplasia; is a Musculoskeletal Abnormalities
Evidence codes: IAGP association of genotype and phenotype; IEA electronic annotation

Associated genes (1):
- SOX9 (SRY-box transcription factor 9): implicated via orthology, IEA based on Sox9 (Mmu), sox9a (Dre) | implicated, IAGP
